GO term: UDP-glucose 6-dehydrogenase activity
Species: Aspergillus nidulans FGSC A4
Database: Gene Ontology annotations
Description: Catalysis of the reaction: H2O + 2 NAD+ + UDP-alpha-D-glucose = 3 H+ + 2 NADH + UDP-alpha-D-glucuronate.
Identifier: GO:0003979
Parent terms: is a oxidoreductase activity, acting on the CH-OH group of donors, NAD or NADP as acceptor
Aspect: molecular function
Evidence codes: IEA electronic annotation

Genes annotated directly (1):
- ugd2 (putative UDP-glucose dehydrogenase Ugd1): enables, IEA
